MPO Gene-Phenotype Associations
Organism: Mus musculus (genes given as human orthologs)
Source: Harmonizome
observed phenotypes of transgenic mice collected from mouse phenotyping studies

## increased circulating interleukin-18 level
increase in the amount in the blood of a cytokine which enhances the cytotoxic activity of NK cells and cytotoxic T-cells and appears to play a role both as neuroimmunomodulator and in the induction of mucosal immunity (Mammalian Phenotype Ontology, MP_0008635)
Genes: CASP12, CTSE, IL1R1, KRT1, NLRP3, PRF1

## absent cochlear outer hair cell electromotility
absence or loss of motility of the cochlear OHCs in response to electrical stimulation (Mammalian Phenotype Ontology, MP_0004436)
Genes: SLC26A5

## defective assembly of class ii molecules
impaired production of major histocompatibility complex class II molecules (Mammalian Phenotype Ontology, MP_0005043)
Genes: CD74, HLA-DMA

## increased collagen deposition in the muscles
accumulation of collagen within the muscles (Mammalian Phenotype Ontology, MP_0000731)
Genes: COL6A3, IDUA

## clitoris hypoplasia
Genes: CHD7, TP63

## abnormal glial cell apoptosis
change in the timing or the number of glial cells undergoing programmed cell death (Mammalian Phenotype Ontology, MP_0010170)
Genes: CNTF, GALC, TENM4, TLR4, TNFRSF21

## abnormal cajal body morphology
alteration in structure, number or location of subnuclear structures involved in snRNP biogenesis and in the trafficking of snoRNPs and snRNPs (Mammalian Phenotype Ontology, MP_0008888)
Genes: COIL, ZPR1

## absent vagal neural crest cells
absence of the neural crest cells (NCCs) that arise from the vagal (neck) region of the neural tube (vagal neural crest), adjacent to somites 1-7 (Mammalian Phenotype Ontology, MP_0013011)
Genes: ZEB2

## abnormal cerebellum vermis lobule ix morphology
Genes: ARCN1, MSX2

## abnormal patterning of the organ of corti
anomaly in the organization of the various cell types within the organ of Corti into a set number of distinct rows (Mammalian Phenotype Ontology, MP_0006331)
Genes: FGFR3, SLC12A2

## increased vascular endothelial cell number
greater than normal number of cells lining the vasculature (Mammalian Phenotype Ontology, MP_0006056)
Genes: BRAF, ITGB8, PDGFB, PDGFRB, PTPRJ, SOX18

## absent anterior visceral endoderm
absence of the extraembryonic tissue that is responsible for the proper orientation of the anterior-posterior axis of the embryo and for appropriate patterning of adjacent embryonic tissue (Mammalian Phenotype Ontology, MP_0012159)
Genes: BPTF, DAB2, GDF3, MED12, PKNOX1

## decreased hepatoblast number
reduced number of the bi-potent cells that retain the ability to divide and proliferate throughout life to provide progenitor cells that can differentiate into hepatocytes and cholangiocytes (Mammalian Phenotype Ontology, MP_0012243)
Genes: BRD1, FOXM1

## short estrous cycle
decrease in the length of the estrous cycle (Mammalian Phenotype Ontology, MP_0009007)
Genes: CBS, GNRH1, GPR3, NOS3, PRL

## increased extensor digitorum longus weight
increase in the weight of the penniform muscle of the lateral front part of the leg responsible for extension of the toes and dorsiflexion of the ankle (Mammalian Phenotype Ontology, MP_0009423)
Genes: SGCA

## increased skeletal muscle weight
greater than average skeletal muscle weight (Mammalian Phenotype Ontology, MP_0010238)
Genes: INHBA, INHBB, MSTN

## increased urine prostaglandin level
Genes: PTGS2, SLC12A1

## increased hair follicle apoptosis
greater than expected levels of programmed cell death of cells in the epidermis from which the hair shaft develops (Mammalian Phenotype Ontology, MP_0011195)
Genes: CTNNB1, FGF10, KRT17

## increased ovarian carcinoma incidence
Genes: AMHR2, FSHR

## abnormal cerebellum vermis lobule i morphology
Genes: MID1

## decreased skeletal muscle fiber density
decrease in the number of skeletal muscle fibers in a given cross-sectional area of a skeletal muscle (Mammalian Phenotype Ontology, MP_0009408)
Genes: ADAM12, MYOF, MYOG

## increased mammary gland epithelium proliferation
increase in the expansion rate of the cells of the mammary gland epithelium by cell division (Mammalian Phenotype Ontology, MP_0010173)
Genes: CEBPD, DDR1, ROBO1

## increased somite number
increase in the average number of somites formed relative to littermates or other controls (Mammalian Phenotype Ontology, MP_0012181)
Genes: LDB1, PLPP3, TCF7L1

## increased circulating interleukin-1 alpha level
increase in the amount in the blood of an interleukin-1 subtype that occurs as a membrane-bound pro-protein form that is cleaved by proteases to form a secreted mature form; both membrane-bound and secreted forms of interleukin-1alpha are biologically active (Mammalian Phenotype Ontology, MP_0008638)
Genes: APEX1, IL10, IL10RA, NFKBIA

## increased pancreatic islet cell adenoma incidence
greater than the expected number of a benign epithelial neoplasm with a glandular organization arising in the islet cells of the pancreas, occurring in a specific population in a given time period (Mammalian Phenotype Ontology, MP_0003430)
Genes: CUL9, MEN1, PRDX1

## small metanephros
reduced size of the primordium of the permanent kidney, which develops later than and caudal to the mesonephros, from the mesonephric duct and nephrogenic cord (Mammalian Phenotype Ontology, MP_0011365)
Genes: BCL2, DLG1, LGR4, WNT4

## abnormal first pharyngeal arch artery morphology
any structural anomaly of the vessels formed within the first pair of branchial arches in embryogenesis (Mammalian Phenotype Ontology, MP_0010355)
Genes: CCM2, HAND2, KAT7, NRP1

## decreased red blood cell distribution width
lower than normal coefficient of variance (reference range) of the red blood cell volume for an organism (Mammalian Phenotype Ontology, MP_0010068)
Genes: CHSY1, FAM53B, MGAT4B, XBP1, ZC3HC1

## ectopic thymus
Genes: CHD7, PBX1, RIPPLY3, VEGFA

## poor arterial differentiation
failure of or inadequate acquisition of the characteristics and/or functions of the arteries (Mammalian Phenotype Ontology, MP_0000262)
Genes: ACVRL1, CXCL12, CXCR4, MIB1, NOTCH3, TMEM100

